Organism: Homo sapiens
Source: Enrichr library Rummagene kinases
Set type: gene sets mined from supplementary tables of open-access papers
Resource: https://rummagene.com/

Genes (879):
ABHD17C, ABTB3, ACOX2, ACP3, ACSL4, ADAM12, ADAM19, ADAM8, ADAMTS14, ADD2, ADGRF1, ADM, ADM2, ADORA1, ADORA2B, AGPAT5, AGR2, AGT, AIM2, AK4, AK4P3, AKR1B1, AKR1B10, AKR1B15, ALDH1L2,
ALDOA, ALDOC, ALK, AMPD3, AMPH, ANGPT1, ANGPTL4, ANKRD22, ANLN, ANP32E, ANPEP, AOAH, APBA2, APLN, APLP1, APOH, AQP3, ARHGAP11A, ARHGAP22, ARHGEF38, ARHGEF6, ARL4C, ARRDC4, ARSJ, ASPM,
ASS1, AURKA, AXIN2, B3GNT4, B4GALNT3, B4GALNT4, B4GALT5, BCL3, BCL6, BDKRB2, BID, BIRC5, BMERB1, BMP4, BMP5, BNC2, BNIP3, BNIP3L, BUB1, C1R, C1S, C2, C2CD4A, C3, C4BPA,
CA12, CA9, CADM1, CAMK2N1, CARD19, CASP8, CCDC68, CCDC71L, CCDC80, CCL2, CCNB1, CCNB2, CCNF, CCNG1, CCNG2, CCNJL, CCSAP, CD320, CD68, CD99L2, CDC20, CDC25B, CDC25C, CDC42EP1, CDC42EP2,
CDCA2, CDCA3, CDCA5, CDCA8, CDCP1, CDH11, CDK1, CDK2, CDKN2D, CDKN3, CEBPB, CEBPD, CEMIP, CEMIP2, CENPE, CENPF, CENPI, CEP250, CEP55, CFAP251, CFB, CFI, CHEK2, CHI3L1, CHRD,
CHRNA9, CHST15, CHST5, CHST6, CHSY1, CIC, CIITA, CIT, CKAP2L, CKS1B, CKS2, CLDN2, CLDN4, CLEC7A, CLMN, CLNS1A, CNIH3, CNKSR3, CNTNAP1, COL13A1, COL27A1, COL6A3, COL7A1, COL8A1, COLEC12,
COLGALT2, CP, CPD, CPE, CPOX, CRABP2, CSF1, CSRP2, CTHRC1, CTSC, CTXN1, CXCL1, CXCL14, CXCL2, CXCL3, CXCL5, CXCL6, CXCR4, CYP2C18, CYP2C19, CYP2C9, CYP39A1, CYP4X1, DARS1, DCBLD2,
DDX41, DEGS1, DENND1A, DENND2A, DENND2B, DEPDC1, DEPDC1B, DGKG, DHRS13, DIPK2A, DLGAP5, DMBT1, DNAAF19, DNER, DNTTIP1, DOC2B, DPCD, DPY19L1, DPYD, DPYSL3, DRAM1, DRC10, DRGX, DUSP4, DUSP6,
DYNC2I1, DYRK2, E2F7, E2F8, ECT2, EDARADD, EDEM3, EFEMP2, EFHD2, EFNA3, EFNB2, EGFR, EGLN1, EGLN3, EHF, EIF4EBP1, ELOVL6, EMC1, EML4, EMP1, ENDOD1, ENG, ENO2, ENTREP3, EPAS1,
EPHA2, EPHB3, EPHB4, EPOP, ERMP1, ERN1, ERO1A, ERRFI1, ESPL1, ETV1, ETV4, ETV5, ETV6, EVA1A, EVL, F13A1, F2RL3, FABP6, FADS2, FAH, FAM107B, FAM162A, FAM20A, FAM20C, FAM216A,
FAM234B, FAT1, FBL, FBLN1, FBXL4, FGF11, FGFBP1, FGG, FGL1, FHL1, FHL2, FKBP10, FOSL1, FOXA2, FOXM1, FOXQ1, FOXS1, FRZB, FZD1, G0S2, GALNT14, GALNT6, GALNT9, GAS1, GAS7,
GBE1, GCHFR, GDF15, GDF5, GFAP, GGH, GGT5, GLB1L3, GLDN, GLIS3, GNG2, GNG4, GOT1, GPC4, GPCPD1, GPI, GPT2, GRB10, GRIN2A, GRK2, GRPEL1, GSTM3, GTSE1, GYS1, H2AX,
H2AZ1, HAS2, HCAR2, HCAR3, HDAC1, HDAC4, HES2, HGD, HHIP, HILPDA, HJURP, HK2, HKDC1, HLA-DOA, HLA-DQA1, HLA-DQA2, HLA-DRA, HLA-DRB1, HLA-DRB3, HLA-DRB4, HLA-DRB5, HMGB2, HMGB3, HMMR, HMOX1,
HPCAL1, HRNR, HS3ST1, HS6ST2, HSP90B1, HSP90B2P, HSPA13, HTR3A, HTRA3, HYOU1, ICAM1, ID4, IER3, IER5, IER5L, IFFO2, IFI44, IFI44L, IFITM1, IFITM2, IFITM3, IGDCC4, IGFBP1, IGFBP3, IGSF9,
IL10, IL17RD, IL1B, IL1R1, IL1RAP, IL4R, IL6, IL7R, INAVA, INCENP, ING1, INSIG2, INTS13, IPCEF1, IPMK, IPO4, IQGAP2, IRS1, IRX3, ISM1, ISM2, ITGA2, ITGA3, ITGA4, ITGA5,
ITGA6, ITGAX, ITGB3, ITGB4, ITPKA, JAG1, JAK2, JAKMIP3, JPT1, KBTBD11, KCNK5, KCNMA1, KCNMB4, KCNN4, KCNQ3, KCNQ5, KCTD3, KCTD6, KDM4B, KIF11, KIF14, KIF15, KIF18A, KIF18B, KIF20A,
KIF20B, KIF21B, KIF2C, KIF4A, KIF4B, KIFC1, KLHL29, KLRC2, KLRC4, KNL1, KNSTRN, KPNA2, KRT15, KRT16, KRT19, KRT6A, KRT6B, KRT6C, LAMB1, LAMB3, LAPTM5, LBP, LBR, LCN2, LDHA,
LGALS1, LGMN, LGR6, LHX1, LHX9, LIF, LIFR, LINGO3, LIPG, LMAN1, LMNB1, LNPK, LONP1, LOX, LOXL1, LOXL2, LPXN, LRG1, LRP1, LRP5, LRRN1, LYN, LZTS1, MAD2L1, MAFB,
MALL, MAMDC2, MAN1A1, MANF, MAP2K1, MAP3K5, MAP7D2, MAPK13, MARCKS, MARCKSL1, MAST1, MCTP1, MCTP2, MDFIC, MEX3A, MFSD2A, MGAT5, MICAL2, MIDN, MIF, MINDY1, MKI67, MKX, MLLT11, MMD,
MMP1, MMP13, MMP25, MNMIP1, MOB3A, MORC4, MPI, MRGBP, MSMO1, MSRB1, MT1X, MT2A, MTHFD2, MTMR11, MTRR, MTSS2, MUC5B, MXI1, MYBL1, MYBL2, MYBPC2, MYBPH, MYH15, MYL6B, MYO1F,
MYO1G, MYO3B, MYRF, MZT1, NAMPT, NAPSA, NARF, NCAPD2, NCAPD3, NCAPG, NCAPH, NCKIPSD, NCOA7, NDC80, NDE1, NDRG1, NEK2, NEURL1B, NFE2, NHERF1, NHS, NID1, NIM1K, NKD1, NLGN2,
NLRC5, NMB, NNMT, NOL3, NOMO1, NOMO2, NOMO3, NOTCH1, NOTCH3, NPTXR, NR2F6, NRN1, NT5E, NUDT4, NUF2, NUP210, NUSAP1, OSMR, P2RY6, P4HA1, PADI1, PADI2, PADI3, PAICS, PALM3,
PANX1, PAPPA, PAPPA2, PBK, PCDH1, PCLAF, PCSK5, PCSK6, PDGFRL, PDIA4, PDIA6, PDK1, PDK3, PDLIM4, PDP1, PDXP, PECAM1, PFKFB3, PFKFB4, PFKL, PFKP, PGAM1, PGAM4, PGF, PGK1,
PGM1, PHC2, PHGDH, PHLDA1, PHLDA2, PIAS2, PID1, PIK3AP1, PIM2, PIMREG, PKIA, PLA2G3, PLA2G4D, PLAT, PLAU, PLAUR, PLEKHA2, PLEKHG2, PLIN2, PLK1, PLK4, PLOD1, PLOD2, PLPPR2, PLPPR3,
PLXNA1, PLXNB1, PLXNB3, PLXND1, PMAIP1, PNP, PODNL1, POFUT4, POLR2H, PPFIA3, PPFIA4, PPIB, PPIF, PPP1R14B, PPP1R14D, PPP1R16A, PRC1, PRDX2, PRDX4, PRKAA2, PRKCA, PRR11, PRR15, PRTN3, PSAT1,
PTAFR, PTGFR, PTGR1, PTP4A1, PTPRF, PTPRU, PTTG1, PTTG2, PTTG3P, PTX3, PXDN, PYGL, QSOX1, RAB27A, RAB27B, RAB37, RAB3D, RAB40C, RACGAP1, RALGAPA2, RARA, RASD1, RASSF2, RASSF8, RBPJ,
RCOR2, RET, RGS17, RGS2, RHOV, RIMKLA, RIN1, RNF24, RORA, ROS1, RRM2, RUMY1, RUMY2, RUMY3, RUMY4, RUNX2, S100A10, S100A16, S100A2, S100A3, S100A4, S100A9, S1PR1, SAA1, SAA2,
SACK1A, SACK1D, SAMD14, SAP30, SAPCD2, SAT1, SBNO2, SCARB1, SCN1A, SDK1, SEC61G, SELPLG, SEMA3A, SEMA3C, SEMA4B, SEMA4D, SEMA5A, SEMA6B, SERPINA1, SERPINA3, SERPINB1, SERPINB3, SERPINB4, SERPINB6, SERPINB8,
SERPINB9, SERPINE1, SERPINE2, SERPINF1, SFMBT2, SFN, SFXN1, SGO2, SGPP2, SH2D1B, SH3BP2, SH3KBP1, SHC1, SHCBP1, SHF, SHISA2, SHISAL1, SHOC1, SIPA1, SIPA1L2, SLC14A1, SLC15A4, SLC16A1, SLC16A14, SLC16A2,
SLC16A3, SLC25A37, SLC26A9, SLC29A4, SLC2A1, SLC2A12, SLC2A14, SLC2A3, SLC35F3, SLC43A3, SLC45A1, SLC45A3, SLC4A8, SLC6A14, SLC6A8, SLC7A1, SLC7A11, SLC7A5, SLCO4A1, SLFN11, SLFN13, SLIT2, SLITRK5, SLITRK6, SLPI,
SMOX, SMTN, SNAPC1, SNCG, SNTB1, SNTB2, SNX21, SOCS3, SOD2, SOX7, SP5, SPAG4, SPAG5, SPDEF, SPINT1, SPP1, SPRED2, SPRY1, SPRY4, SPTLC3, SRPX2, ST3GAL1, ST3GAL2, ST8SIA4, STC1,
STEAP1, STEAP1B, STEAP2, STMN1, STMN3, STRA6, STRIP2, STX1A, SULF1, SULF2, SYNJ2, TACC3, TAGLN2, TANC2, TBL1XR1, TBXAS1, TCAF2, TCAF2C, TCF4, TCIM, TEAD2, TENM4, TFR2, TFRC, TGFA,
TGM2, THBD, THBS2, THEMIS2, THPO, TIAM1, TIMP3, TIPE1, TK1, TLE3, TLE6, TM4SF1, TMEM145, TMEM150C, TMEM163, TMEM200A, TMEM45A, TMEM62, TMEM67, TMEM74B, TMTC1, TMTC2, TNC, TNFAIP3, TNFAIP8,
TNFRSF10A, TNFRSF10B, TNFRSF10C, TNFRSF10D, TNFRSF1A, TNFRSF21, TOP1, TOP2A, TOX2, TPI1, TPX2, TRIB2, TRIB3, TRIM47, TRMT6, TRNP1, TROAP, TSPAN1, TTK, TUBB3, TXNDC17, TYMS, UBALD2, UBE2O, UBE2S,
UCK2, UCN2, UGCG, UHRF1, UMODL1, UNC5CL, UPP1, VCAN, VDAC1, VEGFA, VKORC1, VWA1, WARS1, WDR54, WFDC10A, WFDC10B, WFDC2, WFDC3, WNT7B, YBX3, YEATS2, ZC3H12A, ZDHHC9, ZFYVE19, ZFYVE28,
ZMYND8, ZNF292, ZNF395, ZNF467

Gene set: PMC5078097-oncotarget-07-33316-s002.xlsx-ALK Upregulated Genes-Gene ALK
Study: PMC5078097
